# positive regulation of gluconeogenesis

Organism: Macaca mulatta
Source: Gene Ontology annotations
Aspect: biological process
Evidence codes: IBA biological aspect of ancestor; IEA electronic annotation

Any process that activates or increases the frequency, rate or extent of gluconeogenesis.

Genes annotated directly (1):
- FOXO1 (forkhead box O1): involved in, IBA; IEA

Genes annotated directly: involved in, IEA (10):
- ARPP19 (cAMP regulated phosphoprotein 19)
- CREB1 (cAMP responsive element binding protein 1)
- CRY1 (cryptochrome circadian regulator 1)
- CTDSPL2 (CTD small phosphatase like 2)
- DDB1 (damage specific DNA binding protein 1)
- NNMT (nicotinamide N-methyltransferase)
- PPARGC1A (PPARG coactivator 1 alpha)
- PRKACA (protein kinase cAMP-activated catalytic subunit alpha)
- SIRT1 (sirtuin 1)
- SIRT7 (sirtuin 7)

Genes annotated directly: involved in, IBA (4):
PRKAG3, PRKAG1, GCG, PRKAG2

Identifier: GO:0045722
Synonyms: up regulation of gluconeogenesis; up-regulation of gluconeogenesis; upregulation of gluconeogenesis
Parent terms: is a regulation of gluconeogenesis; is a positive regulation of biosynthetic process; is a positive regulation of glucose metabolic process
Regulates: positively regulates gluconeogenesis
